Organism: Homo sapiens
Source: MSigDB 2026.2.Hs, GO biological process

Members (62):
- MIR431 (microRNA 431)
- GRN (granulin precursor)
- TSPO (translocator protein)
- KREMEN1 (kringle containing transmembrane protein 1)
- RTCA (RNA 3'-terminal phosphate cyclase)
- MTR (5-methyltetrahydrofolate-homocysteine methyltransferase)
- NPPC (natriuretic peptide C)
- RTN4R (reticulon 4 receptor)
- RTN4RL1 (reticulon 4 receptor like 1)
- SOD1 (superoxide dismutase 1)
- BNIP3 (BCL2 interacting protein 3)
- CDK1 (cyclin dependent kinase 1)
- APOA4 (apolipoprotein A4)
- SPP1 (secreted phosphoprotein 1)
- MAPK8IP3 (mitogen-activated protein kinase 8 interacting protein 3)
- DAG1 (dystroglycan 1)
- MIR222 (microRNA 222)
- PLCG2 (phospholipase C gamma 2)
- SCARF1 (scavenger receptor class F member 1)
- INPP5F (inositol polyphosphate-5-phosphatase F)
- FIGNL2 (fidgetin like 2)
- RTN4RL2 (reticulon 4 receptor like 2)
- MAP2K1 (mitogen-activated protein kinase kinase 1)
- FLRT3 (fibronectin leucine rich transmembrane protein 3)
- TREM2 (triggering receptor expressed on myeloid cells 2)
- EPO (erythropoietin)
- MORN4 (MORN repeat containing 4)
- KCNK2 (potassium two pore domain channel subfamily K member 2)
- CSPG5 (chondroitin sulfate proteoglycan 5)
- EPHA4 (EPH receptor A4)
- JAK2 (Janus kinase 2)
- MAP1B (microtubule associated protein 1B)
- P2RY12 (purinergic receptor P2Y12)
- GIPR (gastric inhibitory polypeptide receptor)
- KIAA0319 (KIAA0319)
- APOD (apolipoprotein D)
- PTPRS (protein tyrosine phosphatase receptor type S)
- ISL1 (ISL LIM homeobox 1)
- PTN (pleiotrophin)
- LYN (LYN proto-oncogene, Src family tyrosine kinase)
- TYROBP (transmembrane immune signaling adaptor TYROBP)
- ARF4 (ARF GTPase 4)
- KCNB1 (potassium voltage-gated channel subfamily B member 1)
- PUM2 (pumilio RNA binding family member 2)
- DHFRP1 (dihydrofolate reductase pseudogene 1)
- CTNNA1 (catenin alpha 1)
- MIR34A (microRNA 34a)
- DPYSL3 (dihydropyrimidinase like 3)
- SARM1 (sterile alpha and TIR motif containing 1)
- DRD2 (dopamine receptor D2)
- CERS2 (ceramide synthase 2)
- DHFR (dihydrofolate reductase)
- MMP2 (matrix metallopeptidase 2)
- NREP (neuronal regeneration related protein)
- RGMA (repulsive guidance molecule BMP co-receptor a)
- NTRK1 (neurotrophic receptor tyrosine kinase 1)
- MIR221 (microRNA 221)
- STK24 (serine/threonine kinase 24)
- CNTF (ciliary neurotrophic factor)
- FOLR1 (folate receptor alpha)
- UCK2 (uridine-cytidine kinase 2)
- P2RX4 (purinergic receptor P2X 4)

Gene set: GOBP_RESPONSE_TO_AXON_INJURY
response to axon injury
Exact source: GO:0048678
